microRNA set: Jun
Species: Rattus norvegicus
Database: miEAA, TransmiR Transcription factors precursor

microRNAs (1):
rno-mir-499
